# distal arthrogryposis type 2B3

Organism: Homo sapiens
Source: Alliance of Genome Resources disease annotations
Evidence codes: IAGP association of genotype and phenotype; IEA electronic annotation

A distal arthrogryposis type 2B that has material basis in heterozygous mutation in the MYH3 gene on chromosome 17p13.1.

Associated genes (10):
- MYH1 (myosin heavy chain 1): implicated via orthology, IEA based on Mhc (Dme)
- MYH13 (myosin heavy chain 13): implicated via orthology, IEA based on Mhc (Dme)
- MYH15 (myosin heavy chain 15): implicated via orthology, IEA based on Mhc (Dme)
- MYH2 (myosin heavy chain 2): implicated via orthology, IEA based on Mhc (Dme)
- MYH3 (myosin heavy chain 3): implicated via orthology, IEA based on Mhc (Dme) | implicated, IAGP
- MYH4 (myosin heavy chain 4): implicated via orthology, IEA based on Mhc (Dme)
- MYH6 (myosin heavy chain 6): implicated via orthology, IEA based on Mhc (Dme)
- MYH7 (myosin heavy chain 7): implicated via orthology, IEA based on Mhc (Dme)
- MYH7B (myosin heavy chain 7B): implicated via orthology, IEA based on Mhc (Dme)
- MYH8 (myosin heavy chain 8): implicated via orthology, IEA based on Mhc (Dme)

Identifier: DOID:0111602
Synonyms: DA2B3; distal arthrogryposis type 2B3 (Sheldon-Hall)
Parent terms: is a autosomal dominant disease; is a distal arthrogryposis type 2B
